Organism: Xenopus tropicalis
Source: Alliance of Genome Resources disease annotations
Evidence codes: IEA electronic annotation

Associated genes (1):
- syce1 (synaptonemal complex central element protein 1): implicated via orthology, IEA based on SYCE1 (Hsa)

Disease: spermatogenic failure 15
A spermatogenic failure that is characterized by autosomal recessive inheritance of azoospermia that has material basis in mutation in the SYCE1 gene on chromosome 10q26.
Identifier: DOID:0070172
Synonyms: SPGF15
Parent terms: is a autosomal recessive disease; is a spermatogenic failure; is a azoospermia
